lung epithelial cell differentiation (GO:0060487)
Mus musculus, miEAA, GO Annotations indirect mature

microRNAs (37):
- mmu-let-7b-5p
- mmu-miR-124-3p
- mmu-miR-124-5p
- mmu-miR-145a-5p
- mmu-miR-150-5p
- mmu-miR-17-5p
- mmu-miR-181a-5p
- mmu-miR-185-5p
- mmu-miR-200a-3p
- mmu-miR-202-3p
- mmu-miR-202-5p
- mmu-miR-203-5p
- mmu-miR-26a-5p
- mmu-miR-3065-5p
- mmu-miR-3090-3p
- mmu-miR-30e-5p
- mmu-miR-3102-3p
- mmu-miR-3105-3p
- mmu-miR-324-3p
- mmu-miR-329-3p
- mmu-miR-335-3p
- mmu-miR-340-5p
- mmu-miR-343
- mmu-miR-3473c
- mmu-miR-34b-5p
- mmu-miR-362-3p
- mmu-miR-375-3p
- mmu-miR-434-3p
- mmu-miR-466f-3p
- mmu-miR-466i-3p
- mmu-miR-504-5p
- mmu-miR-5127
- mmu-miR-532-3p
- mmu-miR-680
- mmu-miR-690
- mmu-miR-712-5p
- mmu-miR-9-5p
